ATOH7 (atonal bHLH transcription factor 7)
Homo sapiens, ChEA3 tissue library, upper GI

Content: genes co-expressed with the factor in samples of this tissue

Co-expressed genes (300):
CRYBB2, TIMCCP1, ABHD17AP4, OR7C2, SSTR5, RP5-961K14.1, DEFB126, PAX7, RP11-5P18.10, HMX1, SLC25A5P5, GEMIN8P4, CCDC187, LHX3, DUSP5P1, C1QL4, AC018641.7, EGFR, HOXD11, KRT74, MTX1LP, ESPNL, RP11-262H14.5, ALPP, SLC9A3P2,
NEK2P4, HOXD12, HMGA1P8, WNT3A, SCD, SUMF2, TLX1, TSSK6, HOXC13, VAX2, TIGD3, KRT9, ALG1L6P, CDC25B, EMX1, PPIAP9, ALX4, FAM201B, FOXM1, XRCC6P2, H2BW1, RANP1, RP11-989E6.13, PSPHP1, ULBP3,
COL17A1, CTC-308K20.3, HTR6, KCNH4, TEX19, RPSAP76, INHA, MYBL2, HSPE1P3, EN1, RP11-146E13.5, AC078899.1, ALPG, SRP9P1, HNRNPA1P59, RP11-216L13.21, VSX2, PLK1, HOXC10, GTF2IP5, PADI3, IQCJ-SCHIP1, XRCC6, BTBD16, RP11-603B24.2,
GJA3, YBX1P2, CHCHD2, LMNB1, TPX2, FIBCD1, FAM53A, NUTM2F, ANKRD63, NCAPD2, IMPDH1P6, RPL9P29, ARTN, AHCY, POLD2P1, ZNF572, RP4-641G12.4, RP11-500M8.7, HDGF, NAP1L4P2, KLK14, ZNF488, PKM, YWHAZP2, SAPCD2,
AL021546.6, EIF4H, SSU72L5, HNRNPA3P10, GOT2, CCT5, WNT7B, HOXD13, ISG15, AJUBA, KCNJ5-AS1, PDIA3, RP11-540B6.2, HNRNPA1P26, FOXD4, RP3-323B6.1, AP000349.1, AP000349.2, EEF1A1P16, TAS2R38, ACTL8, G6PD, CHCHD2P8, HOXC9, POTEF,
SETP14, EIF5A, MCM7, VN1R20P, PFN1, CDH3, CTD-3074O7.11, ANXA2P1, CSE1L, YBX1, ST13P12, GOLGA8K, LAMA5, FASN, HOXD9, MTSS2, SLC7A8, LY6E, XRCC6P5, VAV2, HNRNPA1P8, SLC3A2, ANLN, GABRD, EEF1A2,
VOPP1, NUP210, YWHAG, SSU72L2, NUP188, ITGA6, RP11-761N21.2, IRX2-DT, RP11-458F8.1, RP11-434D2.11, DARS2, GAPDHP38, PRPS1P2, RPN2, CAPN1, GAPDHP65, TPI1P2, MYOF, AC090945.1, CCT6A, SLC25A5, SF3B3, KRT8P14, UBQLN4P1, ST13P4,
NPBWR1, RP11-108O10.8, FSCN1, RP1-15D7.1, HNRNPA3P12, TAS2R2, PRR25, ATP1A1, RPL8, RANGAP1, CCT3, RP11-61N20.3, SAR1AP1, NECAB2, BNIP3P11, PSPH, KLK6, PPIAL4C, CTD-2033A16.2, PCNPP1, KPNA2, RP11-274B21.4, TSSK5P, RANP6, TVP23C-CDRT4,
EIF3C, ANXA8, ARF3, RP11-293I14.2, WNT10A, CEP55, COL6A4P1, RCC2, LPCAT1, MCM4, RP4-738P11.4, ITGB4, CCT5P2, RP11-571M6.15, ELF4, ACTG1P24, BST2, OR2J3, PRNP, SPANXA1, SPANXA2, ZNF890P, RP11-550F7.1, ST13P13, KDM1A,
RP11-565P22.6, RP11-390G14.1, FERMT1, OAS3, FBXW11P1, OXCT2, RPL7A, ST13P3, WNT8B, SLC7A5, SUPT16H, EIF5AP4, CS, LGALS3BP, POM121, VSTM5, GRIN2D, YWHAZP4, RFWD3, LAPTM4B, GAPDHP58, SCDP1, NONO, HSPE1-MOB4, UGT1A6,
KRT18P28, MMP14, MSN, RPS2P5, PKDREJ, EIF4A1P7, TUBB4B, MCM2, B4GALT5, PPP1R26, AARS1, RP11-100G15.7, RPL7AP57, CTB-52I2.4, PCNA, GARS1, PRR23D1, UGT1A3, SHMT2, RPS4XP3, ADAR, RP11-244F12.1, HNRNPKP1, PXN, POTEKP,
PSAT1, RP11-493L12.6, SNRPFP1, ATP5F1B, SH2D2A, CD276, RP11-343C2.11, SCRN1, PHKG1P2, MT-CO1, AC096582.9, RBMXP2, ADGRG1, IRAK1, KRT8P5, HSPD1, SLC25A6P5, HNRNPA1P28, PGAM1, RPL4P1, ZNF280A, BNC1, GAPDH, HNRNPK, SNRPB
